Regulator: mmu-miR-719 (microRNA 719)
Species: Mus musculus
Database: RegNetwork

Targets (90):
1700102P08Rik Acd Acsl3 Adcy9 Agbl5 AI464131 Ankrd16 Arhgef12 Atl2 Atp6v0c Auts2 B3galt1 BC031181 Bcl7b Bud31 Cachd1 Cecr2 Celf6 Cfap20dc Chga Cic Cntnap2 Ctnna2 Dab2ip Dctn2
Def6 Dnajc30 Dnmt3a Dppa3 Faim Fam171a1 Fam187b Fcrl1 Fcrla Fgf12 Frmd4b Golga7b H2az2 Hycc1 Il1b Kcnmb4 Kcns2 Kctd1 Kdr Kif2a Klhl29 Krt27 Lcn10 Lonrf1 Mid1
Mpc1 Ndrg3 Nrep Nrl Nt5c3b Nup58 Opn5 Patz1 Pcsk6 Pfkfb3 Pgk1 Phtf2 Pogz Polr2h Ppfibp2 Rbm20 Rpain Rps6ka1 Rtca Scaf8 Sec24a Sema4g Setd3 Sil1 Slc1a6
Slc20a1 Sox2 Sucla2 Tacc2 Tceal5 Tdrkh Tectb Trappc8 Tshz2 Wdr6 Zbtb44 Zfp24 Zfp827 Zfp865 Zzz3
